GO term: transferrin transport
Species: Xenopus laevis
Database: Gene Ontology annotations
Description: The directed movement of transferrin into, out of or within a cell, or between cells, by means of some agent such as a transporter or pore.
Identifier: GO:0033572
Synonyms: melanotransferrin transport
Parent terms: is a iron ion transport; is a protein transport
Aspect: biological process
Evidence codes: IEA electronic annotation

Genes annotated directly (2):
- tfrc.L (transferrin receptor L homeolog): acts upstream of or within, IEA
- tfrc.S (transferrin receptor S homeolog): acts upstream of or within, IEA
